L-serine metabolic process
Escherichia coli K-12, Gene Ontology annotations

The chemical reactions and pathways involving L-serine, the L-enantiomer of serine, i.e. (2S)-2-amino-3-hydroxypropanoic acid.

Identifier: GO:0006563
Synonyms: L-serine metabolism
Parent terms: is a proteinogenic amino acid metabolic process
Child terms with annotated genes: L-serine biosynthetic process (5); L-serine catabolic process (5)
Aspect: biological process
Evidence codes: IGI genetic interaction

Genes annotated directly (1):
- serC (phosphoserine/phosphohydroxythreonine aminotransferase): involved in, IGI with UniProtKB:P52877 PMID:9037153

Further genes annotated to more specific terms (8):
glyA, sdaA, sdaB, serA, serB, tdcB, tdcG, tdh
